Organism: Homo sapiens
Source: ChEA3, Enrichr query co-occurrence library
Content: the 300 genes that most often appear with the factor in gene lists submitted for enrichment analysis

Co-occurring genes (291):
SLC6A2, PAX2, CACNA1A, BARHL2, CDK5R2, OTP, PITX2, JPH3, GSX1, PTF1A, DMRTA2, HES3, NR2F2, TBX15, PAX7, POU4F2, ALX4, PAX5, LHX5, NR5A1, TBX5, LHX2, LPAR1, LHFPL3, PAX3,
SHOX2, EN1, LHX3, VAX1, ONECUT1, SIM1, NR2F1, POU4F3, LHX9, TBX4, BARHL1, CHAT, FEZF2, GBX2, UNCX, SIX6, EPHA10, NXPH1, ZIC1, NR5A2, EBF1, PITX1, GATA4, CHD6, OTX2,
EGR4, FOXB1, LHX8, PRDM13, MEIS3P1, PHOX2A, HMX3, DISP3, TLX1, LHX6, GAD1, PAX6, FEZF1, NR2E1, LHX1, CELF4, SATB2, LMX1B, OLIG3, NEUROD2, DRGX, PCDHGA5, FOXG1, PCDH8, SCRT1,
ROBO3, ONECUT2, NEUROD1, SOX1, TRPM2, PAX9, EVX1, SLC32A1, LMX1A, IRX4, FEV, FOXA2, POU3F2, SHH, PKNOX2, OSER1, ISL1, SLC12A5, ZIC4, ONECUT3, MYOD1, SIX2, EBF3, DBX1, PAX1,
INSM1, EN2, PHOX2B, ETS1, TBR1, HMX1, SOX14, PRKRA, LHX4, MSX1, EBF2, FANCA, LRIG1, POU3F1, TBX2, FOXF2, HOXC13, MAFB, IGSF21, FLI1, VSX2, DLK1, DLX1, VWA5B1, PRDM16,
FOXC2, BARX2, HIC1, GFI1, ESRRG, GHSR, RORA, EOMES, POU4F1, GATA3, AJAP1, RBFOX1, PROX1, BDNF, HAND2, MEIS1, OTX1, TFAP2B, TMEM132D, HS3ST2, BARX1, LBX1, PLPPR3, IRX3, SKOR1,
TCF21, GDNF, ADCYAP1, EMX2, GRIK4, DLX4, DLX2, PDHX, TBX20, HAND1, SP8, UNC5A, EVX2, TBX3, HMX2, ALX1, FOXQ1, NEUROG1, SALL3, TFAP2A, HHAT, WT1, HES2, ASCL1, FOXA1,
GSC, IRX2, TFAP2C, NR4A2, FOXD3, TAL1, FOXI2, INSM2, SIM2, MRTFA, DPP6, CUX2, PHLDB1, TLX3, MSX2, SIX3, CDH4, NEUROG2, TAC1, TBX21, C1QL2, XKR7, CCDC177, FOXD2, EMX1,
PDE2A, DLEC1, FOXC1, KCNC1, FOXL1, HOXD9, MECOM, PDGFRA, DLX6, SHANK2, NFIX, ACTA1, TCF7L2, CNGA3, CDH22, HOXD10, LEF1, MOCOS, FOXE1, PXDN, PRMT8, CADM1, DMRT3, MEIS2, HELT,
RFX4, GATA6, PRDM6, PRRX1, GRIK3, IRX1, HOXC4, NFATC1, TWIST2, ASTN1, HLX, SYT6, ELAVL2, MNX1, KIRREL3, DSCAML1, OLIG2, LGALSL, CACNA1B, SOX17, BHLHE23, DLX5, NTM, HOXC10, DDR2,
NHLH2, ESR1, TMEM132E, SOX9, EEF1A2, HOXD3, NFIA, HTR6, SDK1, HTR1A, NRXN2, RELN, SRRM4, ADRA2C, CBLN1, ZBTB16, TBX1, PTP4A3, ATF3, HOXD11, RNF220, GSX2, S100G, KLRG1, CASZ1,
CYP26B1, ISL2, HOXB9, GAS1, ADGRB1, ATOH1, SLC17A6, UBE2QL1, CPLX2, FOXB2, PSMA7, GDF6, GATA2, TRIM67, CA4, HOXB13

Transcription factor: BSX (brain specific homeobox)
